Organism: Homo sapiens
Source: miEAA, NPInter mature

microRNAs (1):
hsa-miR-590-3p

microRNA set: CD163L1
